# semicircular canal formation

Organism: Danio rerio
Source: Gene Ontology annotations
Aspect: biological process
Evidence codes: IMP mutant phenotype

The developmental process pertaining to the initial formation of the semicircular canal from the otic vesicle. This process begins with the regionalization of the vesicle that specifies the area where the vesicles will form and continues through the process of fusion which forms the initial tubes.

Genes annotated directly (2):
- cldn7b (claudin 7b): acts upstream of or within, IMP PMID:28834538
- nbl1 (NBL1, DAN family BMP antagonist): acts upstream of or within, IMP PMID:21129728

Further genes annotated to more specific terms (1):
- psmc3 (proteasome 26S subunit, ATPase 3)

Identifier: GO:0060876
Parent terms: is a tube formation; part of semicircular canal morphogenesis
Child terms with annotated genes: semicircular canal fusion (1)
